Organism: Drosophila melanogaster
Source: FlyBase phenotype annotations (phenotypic class, or the anatomical structure affected)

Genes whose perturbation gives this phenotype (3):
- ash2 (absent, small, or homeotic discs 2): ash2<I1> (ectopic, somatic clone) PMID:12068954
- rho (rhomboid): rho<ve-1> PMID:7883070
- Prl (Proxless): Prl<1>

Phenotype: wing vein L6
Posteriormost longitudinal vein (Stark et al., 1999; Blair, 2007; Alba et al., 2021). It branches from wing vein L5 (Sturtevant and Bier, 1995; Alba et al., 2021) and comprises the second anterior cubital vein and the product of its fusion with the first anal vein (McAlpine, 1981; Stark et al., 1999; Blair, 2007). It is relatively short and does not reach the wing margin (Ferris, 1950; Stark et al., 1999; Blair, 2007).
Identifier: FBbt:00004764
Parent terms: is a longitudinal vein
